endopeptidase Clp complex
Macaca mulatta, Gene Ontology annotations

A protein complex comprised of members of the ClpX, ClpC, ClpD, ClpP or ClpR protein families. ClpPs are the proteolytic subunit of active complexes, and ClpA and ClpX form the regulatory subunits. Enzymatically active and inactive complexes can form.

Identifier: GO:0009368
Parent terms: is a catalytic complex
Aspect: cellular component
Evidence codes: IBA biological aspect of ancestor; IEA electronic annotation

Genes annotated directly (1):
- CLPP (caseinolytic mitochondrial matrix peptidase proteolytic subunit): part of, IBA; IEA
